Set: mms
Species: Homo sapiens
Database: Harmonizome dataset GeneRIF Biological Term Annotations
Set type: biological term
Association: gene-biological term associations from literature-supported statements describing functions of genes
Measurement: association by literature curation

Genes (8):
NRAS, MAPK1, MAPK3, CD200, PARG, ATP7B, BRAF, FOSL1
